Set: PMC3102637-1471-2105-12-99-S2.XLSX-11 Sigpathways In AA P 0 001-Unnamed 46 TEAD1
Species: Homo sapiens
Database: Enrichr library Rummagene transcription factors
Study: PMC3102637
Set type: gene sets mined from supplementary tables of open-access papers
Resource: https://rummagene.com/

Genes (10):
ADRA1D, CACNA2D3, FLT4, GUCY1B1, ATP4A, PLA2G4A, ABLIM3, GNAS, PRKACA, ATP1A4
